microRNA set: AADN04005953.1
Species: Gallus gallus
Database: miEAA, miRBase Chromosomes mature

microRNAs (1):
gga-miR-6619-5p
